Organism: Homo sapiens
Source: DisGeNET, all sources
Class: Neoplastic Process

Score 0.3 or more (8):
EWSR1, HES1, NOTCH2, PMS2, PON1, PTCH1, SMO, HEY1

Score below 0.1, mostly text-mined (1):
MSH2

Disease: Cerebral Primitive Neuroectodermal Tumor
UMLS: C0751675
